Organism: Homo sapiens
Source: miEAA, NPInter mature

microRNAs (27):
hsa-miR-618, hsa-miR-374b-3p, hsa-miR-520c-3p, hsa-miR-518d-3p, hsa-miR-3125, hsa-miR-1915-3p, hsa-miR-141-3p, hsa-miR-219a-1-3p, hsa-miR-216b-5p, hsa-miR-484, hsa-miR-548u, hsa-miR-502-3p, hsa-miR-200a-3p, hsa-miR-193a-3p, hsa-miR-362-3p, hsa-miR-526a-5p, hsa-miR-509-3-5p, hsa-miR-1251-5p, hsa-miR-518f-3p, hsa-miR-583, hsa-miR-3147, hsa-miR-9-3p, hsa-miR-500b-5p, hsa-miR-3174, hsa-miR-509-3p,
hsa-miR-3155a, hsa-miR-17-3p

microRNA set: NOS1AP
